Phenotype: tarsal segment 5
Species: Drosophila melanogaster
Database: FlyBase phenotype annotations (phenotypic class, or the anatomical structure affected)
Description: Fifth, and most distal, segment of the tarsus.
Identifier: FBbt:00007595
Synonyms: fifth segment of the tarsus; fifth tarsal segment
Parent terms: is a tarsal segment
Child terms with annotated genes: prothoracic tarsal segment 5 (3); mesothoracic tarsal segment 5 (4); metathoracic tarsal segment 5 (4); prothoracic leg tarsal taste bristle 5b (1); prothoracic leg tarsal taste bristle 5s (1)

Genes whose perturbation gives this phenotype (3):
- bab2 (bric a brac 2): bab2<Ar07> PMID:23825964
- trh (trachealess): trh<10512> (somatic clone - Minute background) PMID:17187773
- Ser (Serrate): Ser<RX106> PMID:10357942

Further genes annotated to more specific terms (6):
bab1 ex sno Poxn Ir56b kis
